# WAY-623944

Organism: Homo sapiens
Source: Probes & Drugs

Targets (4):
- HPGD (15-hydroxyprostaglandin dehydrogenase): biochemical pActivity 4.85
- KDM4E (lysine demethylase 4E): biochemical pActivity 4.45
- ALDH1A1 (aldehyde dehydrogenase 1 family member A1): biochemical pActivity 4.4
- MAPT (microtubule associated protein tau): biochemical pActivity 4.4
